detection of chemical stimulus
Candida albicans SC5314, Gene Ontology annotations

The series of events in which a chemical stimulus is received by a cell and converted into a molecular signal.

Identifier: GO:0009593
Synonyms: chemoperception; detection of chemical substance
Parent terms: is a detection of stimulus; part of response to chemical
Child terms with annotated genes: detection of nutrient (1); detection of carbohydrate stimulus (1)
Aspect: biological process
Evidence codes: IMP mutant phenotype

Genes annotated directly (1):
- GPR1 (Gpr1p): acts upstream of or within, IMP PMID:27941860

Further genes annotated to more specific terms (2):
- HGT12 (Hgt12p)
- SSY1 (Ssy1p)
